# abnormal lipolysis

Organism: Mus musculus
Source: Mouse Genome Informatics, Mammalian Phenotype annotations of single-gene genotypes

anomaly in the process of the hydrolysis of fat into free fatty acids

Genes whose perturbation gives this phenotype (4):
- Edn2 (endothelin 2): Edn2<tm1Ywa>/Edn2<tm1Ywa> PMID:23676500
- Lipe (lipase E, hormone sensitive type): Lipe<tm1Land>/Lipe<tm1Land> PMID:12835327
- Mgll (monoglyceride lipase): Mgll<tm1.1Rzim>/Mgll<tm1.1Rzim> PMID:21454566
- Plin1 (perilipin 1): Plin1<tm1Cdl>/Plin1<tm1Cdl> PMID:11371650

Further genes annotated to more specific terms (35):
Cav1, Ptpn11, Ccdc80, Cidec, Sik2, Plin5, Rasgrf1, Apol6, Pnpla2, Plin3, C1qtnf2, Abhd5, Fam13a, Eprs1, Fgf21, Ctf1, G0s2, Col18a1, Mpg, Pde3b, Cers6, Plaat3, Hcar1, Cidea, Azgp1,
Sertad2, Ecscr, Thra, Angptl4, Irs1, C2cd5, Bscl2, Fabp4, Lgals12, Cebpb

Identifier: MP:0008032
Synonyms: abnormal lipoclasis; abnormal lipodieresis
Parent terms: is a abnormal lipid metabolism
Child terms with annotated genes: impaired lipolysis (14); enhanced lipolysis (26)
